DrugBank Drug Targets
Organism: Homo sapiens
Source: Harmonizome
Sets of proteins targeted by drugs by manual literature curation

Phenylmercury: F5
  An arylmercury compound that has formula C6H5Hg. (Chemical Entities of Biological Interest Ontology, CHEBI_49819)
Brequinar Analog: DHODH
Renzapride: HTR3A, HTR4
N-Pyridoxyl-Glycine-5-Monophosphate: ODC1, SHMT1
Carbimazole: CYP19A1, TPO
3-Methylfentanyl: OPRD1, OPRK1, OPRM1
  The monocarboxylic acid amide resulting from the formal condensation of the aryl amino group of 3-methyl-N-phenyl-1-(2-phenylethyl)piperidin-4-amine with propanoic acid. (Chemical Entities of Biological Interest Ontology, CHEBI_61092)
Mequitazine: HRH1
Argatroban: CYP3A4, CYP3A5, F2
  An alpha-N-substituted L-arginine that has formula C23H36N6O5S. (Chemical Entities of Biological Interest Ontology, CHEBI_48720)
Oxybutynin: CHRM1, CHRM2, CHRM3
  An acetylenic compound that has formula C22H31NO3. (Chemical Entities of Biological Interest Ontology, CHEBI_7856)
Domperidone: CYP2B6, CYP3A7, DRD2, DRD3
Dihydroquinidine barbiturate: GABRA1
KD3010: PPARD
CDX-110: EGFR
L-Isoleucine: ACADSB, BCAT1, BCAT2, IARS1, IARS2, SLC16A10
  The L-enantiomer of isoleucine. (Chemical Entities of Biological Interest Ontology, CHEBI_17191)
HOMOPHENYLALANINYLMETHANE: CTSF
Pantothenoylaminoethenethiol: PPCDC
3h-Indole-5,6-Diol: LTF
Bepotastine: HRH1
Cefamandole: SLC22A11, SLC22A6, SLC22A7, SLC22A8
Stavudine: SLC22A6, SLC28A1
  A nucleoside analogue obtained by formal dehydration across positions 2 and 3 of thymidine. An inhibitor of HIV-1 reverse transcriptase (Chemical Entities of Biological Interest Ontology, CHEBI_63581)
CT-011: PDCD1
Fluorescein: ABCB11, ABCC1, CYP1A1, SLC22A6
Guanidinoethylmercaptosuccinic acid: CPD
Anastrozole: CYP19A1
  A 1,2,4-triazole compound having a 3,5-bis(2-cyano-2-propyl)benzyl group at the 1-position. (Chemical Entities of Biological Interest Ontology, CHEBI_2704)
SP2456: IL2
Oxaprozin: PTGS1, PTGS2
Acetohydroxamic Acid: MMP12
Chlorcyclizine: HRH1
Tofacitinib: JAK1, JAK2, JAK3
Deserpidine: SLC18A2
